# inability

Organism: Homo sapiens
Source: Harmonizome dataset GeneRIF Biological Term Annotations
Set type: biological term
Association: gene-biological term associations from literature-supported statements describing functions of genes
Measurement: association by literature curation

Genes (91):
- ABCA1 (ATP binding cassette subfamily A member 1)
- ABCC2 (ATP binding cassette subfamily C member 2)
- ABCG2 (ATP binding cassette subfamily G member 2 (JR blood group))
- ACTG1 (actin gamma 1)
- ALG2 (ALG2 alpha-1,3/1,6-mannosyltransferase)
- APLP1 (amyloid beta precursor like protein 1)
- APOC1 (apolipoprotein C1)
- ARL2 (ARF like GTPase 2)
- ARL4A (ARF like GTPase 4A)
- B3GAT1 (beta-1,3-glucuronyltransferase 1)
- BCL2L11 (BCL2 like 11)
- BLM (BLM RecQ like helicase)
- BMAL1 (basic helix-loop-helix ARNT like 1)
- BMP4 (bone morphogenetic protein 4)
- BRCA1 (BRCA1 DNA repair associated)
- CD8A (CD8 subunit alpha)
- CDKN1C (cyclin dependent kinase inhibitor 1C)
- CETP (cholesteryl ester transfer protein)
- CIITA (class II major histocompatibility complex transactivator)
- CPB2 (carboxypeptidase B2)
- CYP2D6 (cytochrome P450 family 2 subfamily D member 6 (gene/pseudogene))
- DACH1 (dachshund family transcription factor 1)
- DES (desmin)
- DKK1 (dickkopf Wnt signaling pathway inhibitor 1)
- DOCK8 (dedicator of cytokinesis 8)
- DOK7 (docking protein 7)
- ERAP1 (endoplasmic reticulum aminopeptidase 1)
- ERBB3 (erb-b2 receptor tyrosine kinase 3)
- F7 (coagulation factor VII)
- FN1 (fibronectin 1)
- FOXC1 (forkhead box C1)
- FOXL2 (forkhead box L2)
- FOXO1 (forkhead box O1)
- GART (phosphoribosylglycinamide formyltransferase, phosphoribosylglycinamide synthetase, phosphoribosylaminoimidazole synthetase)
- GCC2 (GRIP and coiled-coil domain containing 2)
- GRK1 (G protein-coupled receptor kinase 1)
- GRK7 (G protein-coupled receptor kinase 7)
- GSTM1 (glutathione S-transferase mu 1)
- HOXA9 (homeobox A9)
- ICAM1 (intercellular adhesion molecule 1)
- ICAM2 (intercellular adhesion molecule 2)
- IL17A (interleukin 17A)
- IL1B (interleukin 1 beta)
- IL2 (interleukin 2)
- IL27 (interleukin 27)
- IL6 (interleukin 6)
- INPP5D (inositol polyphosphate-5-phosphatase D)
- IRAK1 (interleukin 1 receptor associated kinase 1)
- IRAK4 (interleukin 1 receptor associated kinase 4)
- ITPR3 (inositol 1,4,5-trisphosphate receptor type 3)
- KCNJ11 (potassium inwardly rectifying channel subfamily J member 11)
- LMNA (lamin A/C)
- MMAB (metabolism of cobalamin associated B)
- MMUT (methylmalonyl-CoA mutase)
- MTHFR (methylenetetrahydrofolate reductase)
- MTR (5-methyltetrahydrofolate-homocysteine methyltransferase)
- MTRR (5-methyltetrahydrofolate-homocysteine methyltransferase reductase)
- MTTP (microsomal triglyceride transfer protein)
- MUSK (muscle associated receptor tyrosine kinase)
- MYO9A (myosin IXA)
- NFAT5 (nuclear factor of activated T cells 5)
- NHEJ1 (non-homologous end joining factor 1)
- NR3C1 (nuclear receptor subfamily 3 group C member 1)
- PAX3 (paired box 3)
- PDCD6IP (programmed cell death 6 interacting protein)
- PELI1 (pellino E3 ubiquitin protein ligase 1)
- PILRB (paired immunoglobin like type 2 receptor beta)
- RAC1 (Rac family small GTPase 1)
- RB1 (RB transcriptional corepressor 1)
- RNF41 (ring finger protein 41)
- ROBO3 (roundabout guidance receptor 3)
- SCARB1 (scavenger receptor class B member 1)
- SCARB2 (scavenger receptor class B member 2)
- SCN11A (sodium voltage-gated channel alpha subunit 11)
- SCN9A (sodium voltage-gated channel alpha subunit 9)
- SELPLG (selectin P ligand)
- SLC4A4 (solute carrier family 4 member 4)
- SLC5A5 (solute carrier family 5 member 5)
- SMN1 (survival of motor neuron 1, telomeric)
- SOD1 (superoxide dismutase 1)
- SSTR2 (somatostatin receptor 2)
- TAS2R38 (taste 2 receptor member 38)
- TBCD (tubulin folding cofactor D)
- TEK (TEK receptor tyrosine kinase)
- TF (transferrin)
- THBS1 (thrombospondin 1)
- TLR2 (toll like receptor 2)
- TP53 (tumor protein p53)
- TRIM5 (tripartite motif containing 5)
- TTPA (alpha tocopherol transfer protein)
- VWF (von Willebrand factor)
